Organism: Canis lupus familiaris
Source: Gene Ontology annotations
Aspect: biological process
Evidence codes: IEA electronic annotation

Genes annotated directly (1):
- WNT1 (Wnt family member 1): involved in, IEA

GO term: positive regulation of insulin-like growth factor receptor signaling pathway
Any process that increases the frequency, rate or extent of insulin-like growth factor receptor signaling.
Identifier: GO:0043568
Synonyms: positive regulation of IGF receptor signaling pathway; positive regulation of IGF receptor signalling pathway; positive regulation of insulin-like growth factor receptor signalling pathway; up regulation of insulin-like growth factor receptor signaling pathway; up-regulation of insulin-like growth factor receptor signaling pathway; upregulation of insulin-like growth factor receptor signaling pathway
Parent terms: is a positive regulation of signal transduction; is a regulation of insulin-like growth factor receptor signaling pathway
Regulates: positively regulates insulin-like growth factor receptor signaling pathway
